Organism: Homo sapiens
Source: Harmonizome dataset GO Biological Process Annotations
Set type: biological process
Association: gene-biological process associations from curated gene annotations
Measurement: association by literature curation

Genes (10):
ARRDC3, TNFRSF11A, IL1B, SLC27A1, CNR1, TNF, EDNRB, PTGER3, PTGS2, TNFSF11

Set: regulation of heat generation
Any process that modulates the rate or extent of heat generation. (Gene Ontology, GO_0031650)
Link: http://amigo.geneontology.org/amigo/term/GO:0031650
